Transcription factor: SUPT5H (SPT5 homolog, DSIF elongation factor subunit) (part 3 of 4)
Species: Homo sapiens
Database: TFLink, small- and large-scale evidence

Targets, continued:
MSRB3, MST1, MST1R, MSTO1, MSX1, MSX2, MT-CO1, MT-CYB, MT-ND1, MT-ND2, MT-ND3, MT-ND4, MT-ND4L, MT-ND5, MT-ND6, MT1E, MT1F, MT1G, MT1X, MT2A, MTA1, MTA2, MTA3, MTAP, MTARC1,
MTARC2, MTBP, MTCH1, MTCH2, MTCL1, MTCL2, MTCP1, MTDH, MTERF1, MTERF2, MTERF3, MTERF4, MTF1, MTF2, MTFMT, MTFP1, MTFR1, MTFR1L, MTFR2, MTG1, MTG2, MTHFD1, MTHFD1L, MTHFD2, MTHFD2L,
MTHFR, MTHFS, MTHFSD, MTIF2, MTIF3, MTLN, MTM1, MTMR1, MTMR10, MTMR11, MTMR12, MTMR14, MTMR2, MTMR3, MTMR4, MTMR7, MTMR8, MTMR9, MTNAP1, MTO1, MTOR, MTPAP, MTPN, MTR, MTRES1,
MTREX, MTRF1, MTRF1L, MTRFR, MTRNR2L8, MTRR, MTSS1, MTSS2, MTTP, MTURN, MTUS1, MTX1, MTX2, MTX3, MUC1, MUC15, MUL1, MUS81, MUTYH, MVB12A, MVD, MVK, MVP, MX1, MXD1,
MXD3, MXD4, MXI1, MXRA7, MXRA8, MYADM, MYB, MYBBP1A, MYBL1, MYBL2, MYBPC2, MYC, MYCBP, MYCBP2, MYCBPAP, MYCL, MYCN, MYD88, MYDGF, MYEF2, MYEOV, MYG1, MYH10, MYH14, MYH7B,
MYH9, MYL11, MYL12A, MYL12B, MYL5, MYL6, MYL6B, MYL9, MYLIP, MYLK, MYLK3, MYNN, MYO10, MYO15A, MYO15B, MYO18A, MYO18B, MYO19, MYO1A, MYO1B, MYO1C, MYO1D, MYO1E, MYO1F, MYO1G,
MYO3B, MYO5A, MYO5B, MYO5C, MYO6, MYO7A, MYO7B, MYO9A, MYO9B, MYOCOS, MYOF, MYOM1, MYOM2, MYOM3, MYORG, MYPN, MYPOP, MYRF, MYRIP, MYSM1, MYZAP, MZB1, MZF1, MZT1, MZT2A,
MZT2B, N4BP1, N4BP2, N4BP2L1, N4BP2L2, N4BP3, NAA10, NAA11, NAA15, NAA16, NAA20, NAA25, NAA30, NAA35, NAA38, NAA40, NAA50, NAA60, NAA80, NAAA, NAALADL1, NAALADL2, NAB1, NAB2, NABP1,
NABP2, NACA, NACC1, NACC2, NADK, NADK2, NADSYN1, NAE1, NAF1, NAGA, NAGK, NAGLU, NAGPA, NAGS, NAIF1, NALCN, NALF2, NAMPT, NANOS1, NANOS3, NANP, NANS, NAP1L1, NAP1L2, NAP1L3,
NAP1L4, NAPA, NAPB, NAPEPLD, NAPG, NAPRT, NARF, NARS1, NARS2, NASP, NAT1, NAT10, NAT14, NAT16, NAT9, NATD1, NAV1, NAV2, NAXD, NAXE, NBAS, NBDY, NBEA, NBEAL1, NBEAL2,
NBL1, NBN, NBPF1, NBPF11, NBPF12, NBPF14, NBPF15, NBPF19, NBPF26, NBPF3, NBPF9, NBR1, NCALD, NCAM1, NCAPD2, NCAPD3, NCAPG, NCAPG2, NCAPH, NCAPH2, NCBP1, NCBP2, NCBP2AS2, NCBP3, NCDN,
NCEH1, NCF4, NCK1, NCK2, NCKAP1, NCKAP1L, NCKAP5L, NCKIPSD, NCLN, NCMAP, NCOA1, NCOA2, NCOA3, NCOA4, NCOA5, NCOA6, NCOA7, NCOR1, NCOR2, NCS1, NCSTN, NDC1, NDC80, NDE1, NDEL1,
NDFIP1, NDFIP2, NDN, NDNF, NDOR1, NDRG1, NDRG2, NDRG3, NDRG4, NDST1, NDST2, NDST3, NDUFA1, NDUFA10, NDUFA11, NDUFA12, NDUFA13, NDUFA2, NDUFA3, NDUFA5, NDUFA6, NDUFA7, NDUFA8, NDUFA9, NDUFAB1,
NDUFAF1, NDUFAF2, NDUFAF3, NDUFAF4, NDUFAF5, NDUFAF6, NDUFAF7, NDUFAF8, NDUFB1, NDUFB10, NDUFB11, NDUFB2, NDUFB3, NDUFB4, NDUFB5, NDUFB6, NDUFB7, NDUFB8, NDUFB9, NDUFC1, NDUFC2, NDUFC2-KCTD14, NDUFS1, NDUFS2, NDUFS3,
NDUFS4, NDUFS5, NDUFS6, NDUFS7, NDUFS8, NDUFV1, NDUFV2, NDUFV3, NEBL, NECAB3, NECAP1, NECAP2, NECTIN1, NECTIN2, NECTIN3, NEDD1, NEDD4, NEDD4L, NEDD8, NEDD8-MDP1, NEDD9, NEFL, NEGR1, NEIL1, NEIL2,
NEIL3, NEK1, NEK10, NEK11, NEK2, NEK3, NEK4, NEK5, NEK6, NEK7, NEK8, NEK9, NELFA, NELFB, NELFCD, NELFE, NEMF, NEMP1, NEMP2, NENF, NEO1, NES, NET1, NETO1, NETO2,
NEU1, NEU3, NEURL1B, NEURL2, NEURL4, NEXN, NF1, NF2, NFASC, NFAT5, NFATC1, NFATC2, NFATC2IP, NFATC3, NFATC4, NFE2, NFE2L1, NFE2L2, NFE2L3, NFIA, NFIB, NFIC, NFIL3, NFIX, NFKB1,
NFKB2, NFKBIA, NFKBIB, NFKBID, NFKBIE, NFKBIL1, NFKBIZ, NFRKB, NFS1, NFU1, NFX1, NFXL1, NFYA, NFYB, NFYC, NGDN, NGEF, NGFR, NGLY1, NGRN, NHEJ1, NHERF1, NHERF2, NHLRC1, NHLRC2,
NHLRC3, NHP2, NHS, NHSL1, NHSL2, NHSL3, NIBAN1, NIBAN2, NIBAN3, NICN1, NICOL1, NID2, NIF3L1, NIFK, NIN, NINJ1, NINJ2, NINL, NIP7, NIPA1, NIPA2, NIPAL1, NIPAL2, NIPAL3, NIPBL,
NIPSNAP1, NIPSNAP2, NIPSNAP3A, NIPSNAP3B, NISCH, NIT1, NIT2, NKAIN1, NKAIN4, NKAP, NKAPD1, NKD1, NKD2, NKIRAS1, NKIRAS2, NKPD1, NKRF, NKTR, NKX1-2, NKX2-1, NKX2-5, NKX2-8, NKX3-1, NKX3-2, NLE1,
NLGN1, NLGN2, NLGN4X, NLK, NLN, NLRC3, NLRC4, NLRC5, NLRP1, NLRP14, NLRP2, NLRP7, NLRX1, NMB, NMD3, NME1, NME2, NME3, NME4, NME5, NME6, NME7, NMI, NMNAT1, NMNAT3,
NMRAL1, NMRK1, NMT1, NMT2, NMU, NNMT, NNT, NOA1, NOAZFP, NOB1, NOC2L, NOC3L, NOC4L, NOCT, NOD1, NOD2, NOG, NOL10, NOL11, NOL12, NOL3, NOL4L, NOL6, NOL7, NOL8,
NOL9, NOLC1, NOM1, NOMO1, NOMO2, NOMO3, NONO, NOP10, NOP14, NOP16, NOP2, NOP53, NOP56, NOP58, NOP9, NOPCHAP1, NOS1AP, NOS3, NOSIP, NOSTRIN, NOTCH1, NOTCH2, NOTCH2NLA, NOTCH3, NOTUM,
NOVA1, NOVA2, NOX5, NOXA1, NOXO1, NPAS1, NPAS2, NPAT, NPB, NPC1, NPC2, NPDC1, NPEPL1, NPEPPS, NPFFR2, NPHP1, NPHP3, NPHP4, NPHS1, NPIPB12, NPIPB2, NPL, NPLOC4, NPM1, NPM2,
NPM3, NPNT, NPPC, NPR1, NPR2, NPR3, NPRL2, NPRL3, NPTN, NPTX1, NPTX2, NPTXR, NPW, NQO1, NQO2, NR0B1, NR1D1, NR1D2, NR1H2, NR1H3, NR2C1, NR2C2, NR2C2AP, NR2F1, NR2F2,
NR2F6, NR3C1, NR3C2, NR4A1, NR4A2, NR4A3, NR6A1, NRARP, NRAS, NRBF2, NRBP1, NRBP2, NRDC, NRDE2, NREP, NRF1, NRG2, NRG4, NRGN, NRIP1, NRIP3, NRL, NRM, NRN1, NRN1L,
NRP1, NRP2, NRROS, NRSN2, NRXN2, NRXN3, NSA2, NSD1, NSD2, NSD3, NSDHL, NSFL1C, NSG2, NSL1, NSMAF, NSMCE1, NSMCE2, NSMCE3, NSMCE4A, NSMF, NSRP1, NSUN2, NSUN3, NSUN4, NSUN5,
NSUN6, NSUN7, NT5C, NT5C2, NT5C3A, NT5C3B, NT5DC1, NT5DC2, NT5DC3, NT5E, NT5M, NTAN1, NTAQ1, NTF4, NTHL1, NTM, NTMT1, NTN1, NTN3, NTN4, NTNG2, NTPCR, NTRK1, NTSR1, NUAK2,
NUB1, NUBP1, NUBP2, NUBPL, NUCB1, NUCB2, NUCKS1, NUCLEOLIN, NUDC, NUDCD1, NUDCD2, NUDCD3, NUDT1, NUDT10, NUDT11, NUDT12, NUDT13, NUDT14, NUDT15, NUDT16, NUDT16L1, NUDT17, NUDT18, NUDT19, NUDT2,
NUDT21, NUDT22, NUDT3, NUDT4, NUDT4B, NUDT5, NUDT6, NUDT7, NUDT8, NUDT9, NUF2, NUFIP1, NUFIP2, NUMA1, NUMB, NUMBL, NUP107, NUP133, NUP153, NUP155, NUP160, NUP188, NUP205, NUP210, NUP210L,
NUP214, NUP35, NUP37, NUP42, NUP43, NUP50, NUP54, NUP58, NUP62, NUP62CL, NUP85, NUP88, NUP93, NUP98, NUPR1, NUS1, NUSAP1, NUTF2, NUTM1, NVL, NXF1, NXF3, NXN, NXNL2, NXPE3,
NXPH1, NXPH4, NXT1, NXT2, NYAP1, OAF, OARD1, OAS1, OAS2, OAS3, OASL, OAT, OAZ1, OAZ2, OAZ3, OBI1, OBSCN-AS1, OBSL1, OCC1, OCEL1, OCIAD1, OCIAD2, OCLN, OCRL, ODAD1,
ODAD3, ODAD4, ODC1, ODF2, ODF2L, ODR4, OFD1, OGA, OGDH, OGDHL, OGFOD1, OGFOD2, OGFOD3, OGFR, OGFRL1, OGG1, OGT, OIP5, OLA1, OLFM1, OLFM2, OLFM3, OLFML1, OLFML2A, OLFML3,
OLIG2, OMA1, ONECUT1, ONECUT2, OOEP, OPA1, OPA3, OPHN1, OPLAH, OPN1SW, OPN3, OPRL1, OPTN, OR10J3, OR10T2, OR13C4, OR2L5, OR2T33, OR4C5, OR51B5, OR51I1, OR51Q1, OR52B2, OR52D1, OR52N2,
OR5P3, OR6C70, OR6P1, OR7A10, OR8S1, ORAI1, ORAI2, ORAI3, ORC1, ORC2, ORC3, ORC4, ORC5, ORC6, ORMDL1, ORMDL2, ORMDL3, OS9, OSBP, OSBP2, OSBPL10, OSBPL11, OSBPL1A, OSBPL2, OSBPL3,
OSBPL5, OSBPL6, OSBPL7, OSBPL8, OSBPL9, OSCAR, OSCP1, OSER1, OSGEP, OSGEPL1, OSGIN1, OSGIN2, OSM, OSMR, OSR1, OSR2, OST4, OSTC, OSTF1, OSTM1, OTOP2, OTUB1, OTUB2, OTUD1, OTUD3,
OTUD4, OTUD5, OTUD6B, OTUD7A, OTUD7B, OTULIN, OTULINL, OTX1, OVCA2, OVOL2, OXA1L, OXCT1, OXLD1, OXNAD1, OXR1, OXSM, OXSR1, P2RX2, P2RX4, P2RX5, P2RX6, P2RY11, P2RY2, P2RY8, P3H1,
P3H2, P3H3, P3H4, P4HA1, P4HA2, P4HA3, P4HB, P4HTM, PA2G4, PAAF1, PAAT, PABIR1, PABIR2, PABIR3, PABPC1, PABPC1L, PABPC4, PABPC5, PABPN1, PACC1, PACRG, PACRGL, PACS1, PACS2, PACSIN1,
PACSIN2, PACSIN3, PADI2, PADI4, PAF1, PAFAH1B1, PAFAH1B2, PAFAH1B3, PAFAH2, PAG1, PAGE1, PAGE5, PAGR1, PAH, PAICS, PAIP1, PAIP2, PAIP2B, PAK1, PAK1IP1, PAK2, PAK4, PAK5, PAK6, PALB2,
PALD1, PALLD, PALM, PALM2AKAP2, PALMD, PALS1, PALS2, PAM, PAM16, PAN2, PAN3, PANK1, PANK2, PANK3, PANK4, PANO1, PANX1, PANX2, PAOX, PAPLN, PAPOLA, PAPOLG, PAPPA, PAPSS1, PAPSS2,
PAQR3, PAQR4, PAQR5, PAQR6, PAQR8, PAQR9, PARD3, PARD3B, PARD6A, PARD6B, PARD6G, PARG, PARK7, PARL, PARM1, PARN, PARP1, PARP10, PARP11, PARP12, PARP14, PARP16, PARP2, PARP3, PARP4,
PARP6, PARP8, PARP9, PARPBP, PARS2, PARVA, PARVB, PARVG, PASD1, PASK, PATJ, PATL1, PATL2, PATZ1, PAWR, PAX2, PAX6, PAX8, PAX9, PAXBP1, PAXIP1, PAXX, PBDC1, PBK, PBLD,
PBRM1, PBX1, PBX2, PBX3, PBX4, PBXIP1, PC, PCBD1, PCBD2, PCBP1, PCBP2, PCBP3, PCBP4, PCCA, PCCB, PCDH1, PCDH10, PCDH11X, PCDH12, PCDH19, PCDH7, PCDH9, PCDHAC1, PCDHAC2, PCDHB2,
PCDHB9, PCDHGA7, PCDHGB1, PCDHGB2, PCED1A, PCED1B, PCF11, PCGF1, PCGF2, PCGF3, PCGF5, PCGF6, PCID2, PCIF1, PCK2, PCLAF, PCM1, PCMT1, PCMTD1, PCMTD2, PCNA, PCNP, PCNT, PCNX1, PCNX2,
PCNX3, PCNX4, PCOLCE, PCOLCE2, PCP2, PCSK4, PCSK5, PCSK6, PCSK7, PCSK9, PCTP, PCYOX1, PCYOX1L, PCYT1A, PCYT1B, PCYT2, PDAP1, PDCD1, PDCD10, PDCD11, PDCD2, PDCD2L, PDCD4, PDCD5, PDCD6,
PDCD6IP, PDCD7, PDCL, PDCL3, PDE10A, PDE11A, PDE12, PDE1B, PDE2A, PDE3A, PDE3B, PDE4A, PDE4B, PDE4C, PDE4D, PDE4DIP, PDE5A, PDE6B, PDE6D, PDE6G, PDE7A, PDE8A, PDE9A, PDF, PDGFA,
PDGFB, PDGFC, PDGFRB, PDHA1, PDHB, PDHX, PDIA3, PDIA4, PDIA5, PDIA6, PDIK1L, PDK1, PDK2, PDK3, PDLIM1, PDLIM2, PDLIM3, PDLIM4, PDLIM5, PDLIM7, PDP1, PDP2, PDPK1, PDPR, PDS5A,
PDS5B, PDSS1, PDSS2, PDX1, PDXDC1, PDXK, PDXP, PDZD11, PDZD2, PDZD7, PDZD8, PDZRN3, PEA15, PEAK1, PEBP1, PECR, PEDS1, PEDS1-UBE2V1, PEF1, PEG10, PEG3, PELI1, PELI2, PELI3, PELO,
PELP1, PEMT, PEPD, PER1, PER2, PER3, PERM1, PERP, PES1, PET100, PET117, PEX1, PEX10, PEX11A, PEX11B, PEX11G, PEX12, PEX13, PEX14, PEX16, PEX19, PEX2, PEX26, PEX3, PEX39,
PEX5, PEX5L, PEX6, PEX7, PFAS, PFDN1, PFDN2, PFDN4, PFDN5, PFDN6, PFKFB2, PFKFB3, PFKFB4, PFKL, PFKM, PFKP, PFN1, PFN2, PFN4, PGAM1, PGAM2, PGAM5, PGAP1, PGAP2, PGAP3,
PGAP4, PGAP6, PGBD1, PGBD2, PGBD3, PGBD4, PGBD5, PGD, PGF, PGGHG, PGGT1B, PGK1, PGLS, PGLYRP2, PGM1, PGM2, PGM2L1, PGM3, PGM5, PGP, PGPEP1, PGRMC1, PGRMC2, PGS1, PHACTR1,
PHACTR2, PHACTR4, PHAF1, PHAX, PHB1, PHB2, PHC1, PHC2, PHC3, PHETA1, PHF1, PHF10, PHF11, PHF12, PHF13, PHF14, PHF19, PHF2, PHF20, PHF20L1, PHF21A, PHF21B, PHF23, PHF3, PHF5A,
PHF6, PHF7, PHF8, PHGDH, PHIP, PHKA1, PHKA2, PHKB, PHKG1, PHKG2, PHLDA1, PHLDA2, PHLDA3, PHLDB1, PHLDB2, PHLDB3, PHLPP1, PHLPP2, PHOSPHO1, PHOSPHO2, PHPT1, PHRF1, PHTF1, PHTF2, PHYH,
PHYHD1, PHYHIP, PHYKPL, PI4K2A, PI4K2B, PI4KA, PI4KB, PIAS1, PIAS2, PIAS3, PIAS4, PIBF1, PICALM, PICK1, PID1, PIDD1, PIERCE1, PIERCE2, PIEZO1, PIEZO2, PIF1, PIGA, PIGB, PIGBOS1, PIGC,
PIGF, PIGG, PIGH, PIGK, PIGL, PIGM, PIGN, PIGO, PIGP, PIGQ, PIGS, PIGT, PIGU, PIGV, PIGW, PIGX, PIGZ, PIH1D1, PIH1D2, PIK3AP1, PIK3C2A, PIK3C2B, PIK3C3, PIK3CA, PIK3CB,
PIK3CD, PIK3CG, PIK3IP1, PIK3R1, PIK3R2, PIK3R3, PIK3R4, PIKFYVE, PILRA, PILRB, PIM1, PIM2, PIM3, PIMREG, PIN1, PIN4, PINK1, PINLYP, PINX1, PIP4K2A, PIP4K2B, PIP4K2C, PIP4P1, PIP4P2, PIP5K1A,
PIP5K1B, PIP5K1C, PIP5KL1, PIPOX, PIR, PISD, PITHD1, PITPNA, PITPNB, PITPNC1, PITPNM1, PITPNM2, PITPNM3, PITRM1, PITX1, PITX2, PITX3, PIWIL2, PIWIL4, PJA1, PJA2, PJVK, PKD1, PKD1L2, PKD2,
PKD2L2, PKDCC, PKHD1L1, PKIA, PKIB, PKIG, PKM, PKMYT1, PKN1, PKN2, PKN3, PKNOX1, PKP2, PKP3, PKP4, PLA2G12A, PLA2G15, PLA2G2C, PLA2G4A, PLA2G4B, PLA2G4C, PLA2G6, PLA2G7, PLA2R1, PLAA,
PLAAT1, PLAAT3, PLAAT4, PLAAT5, PLAC8, PLAC9, PLAG1, PLAGL1, PLAGL2, PLAT, PLAU, PLAUR, PLBD1, PLBD2, PLCB1, PLCB2, PLCB3, PLCB4, PLCD1, PLCD3, PLCD4, PLCG1, PLCG2, PLCH1, PLCH2,
PLCL1, PLCL2, PLCXD1, PLCXD2, PLD1, PLD2, PLD3, PLD4, PLD6, PLEC, PLEK, PLEK2, PLEKHA1, PLEKHA2, PLEKHA3, PLEKHA4, PLEKHA5, PLEKHA7, PLEKHA8, PLEKHB1, PLEKHB2, PLEKHD1, PLEKHF1, PLEKHF2, PLEKHG1,
PLEKHG2, PLEKHG3, PLEKHG4, PLEKHG4B, PLEKHG5, PLEKHG6, PLEKHG7, PLEKHH1, PLEKHH2, PLEKHH3, PLEKHJ1, PLEKHM1, PLEKHM2, PLEKHM3, PLEKHN1, PLEKHO1, PLEKHO2, PLGRKT, PLIN2, PLIN3, PLIN5, PLK1, PLK2, PLK3, PLK4,
PLK5, PLLP, PLOD1, PLOD2, PLOD3, PLP2, PLPBP, PLPP1, PLPP2, PLPP3, PLPP5, PLPP6, PLPPR2, PLPPR3, PLRG1, PLS1, PLS3, PLSCR1, PLSCR2, PLSCR3, PLSCR4, PLSCR5, PLTP, PLXDC1, PLXNA1,
PLXNA2, PLXNA3, PLXNB1, PLXNB2, PLXNB3, PLXNC1, PLXND1, PM20D2, PMAIP1, PMEL, PMEPA1, PMF1, PML, PMM1, PMM2, PMP22, PMPCA, PMPCB, PMS1, PMS2, PMVK, PNCK, PNISR, PNKD, PNKP,
PNLDC1, PNMA1, PNMA8A, PNN, PNO1, PNP, PNPLA1, PNPLA2, PNPLA3, PNPLA4, PNPLA5, PNPLA6, PNPLA7, PNPLA8, PNPO, PNPT1, PNRC1, PNRC2, POC1A, POC1B, POC1B-GALNT4, POC5, PODXL, PODXL2, POF1B,
POFUT1, POFUT2, POFUT3, POFUT4, POGK, POGLUT1, POGLUT2, POGLUT3, POGZ, POLA1, POLA2, POLB, POLD1, POLD2, POLD3, POLD4, POLDIP2, POLDIP3, POLE, POLE2, POLE3, POLE4, POLG, POLG2, POLH,
POLI, POLK, POLL, POLM, POLN, POLQ, POLR1A, POLR1B, POLR1C, POLR1D, POLR1E, POLR1F, POLR1G, POLR1H, POLR2A, POLR2B, POLR2C, POLR2D, POLR2E, POLR2F, POLR2G, POLR2H, POLR2I, POLR2J, POLR2J2,
POLR2J3, POLR2K, POLR2L, POLR2M, POLR3A, POLR3B, POLR3C, POLR3D, POLR3E, POLR3F, POLR3G, POLR3GL, POLR3H, POLR3K, POLRMT, POM121, POM121C, POMGNT1, POMGNT2, POMK, POMP, POMT1, POMT2, POMZP3, PON2,
PON3, POP1, POP4, POP5, POP7, POPDC1, POPDC2, POPDC3, POR, PORCN, POT1, POTEF, POU2F1, POU2F2, POU2F3, POU3F1, POU3F2, POU5F1, POU6F1, PPA1, PPA2, PPAN, PPARA, PPARD, PPARG,
PPARGC1A, PPARGC1B, PPAT, PPCDC, PPCS, PPDPF, PPDPFL, PPEF1, PPFIA1, PPFIA2, PPFIA3, PPFIA4, PPFIBP1, PPFIBP2, PPHLN1, PPIA, PPIB, PPIC, PPID, PPIE, PPIF, PPIG, PPIH, PPIL1, PPIL2,
PPIL3, PPIL4, PPIL6, PPIP5K2, PPL, PPM1A, PPM1B, PPM1D, PPM1F, PPM1G, PPM1H, PPM1J, PPM1K, PPM1L, PPM1M, PPM1N, PPME1, PPOX, PPP1CA, PPP1CB, PPP1CC, PPP1R10, PPP1R11, PPP1R12A, PPP1R12B,
PPP1R12C, PPP1R13B, PPP1R13L, PPP1R14A, PPP1R14B, PPP1R14C, PPP1R15A, PPP1R15B, PPP1R16A, PPP1R16B, PPP1R18, PPP1R1C, PPP1R2, PPP1R21, PPP1R26, PPP1R35, PPP1R37, PPP1R3B, PPP1R3C, PPP1R3D, PPP1R3E, PPP1R3F, PPP1R3G, PPP1R42, PPP1R7,
PPP1R8, PPP1R9A, PPP1R9B, PPP2CA, PPP2CB, PPP2R1A, PPP2R1B, PPP2R2A, PPP2R2B, PPP2R2C, PPP2R2D, PPP2R3A, PPP2R3B, PPP2R3C, PPP2R5A, PPP2R5B, PPP2R5C, PPP2R5D, PPP2R5E, PPP3CA, PPP3CB, PPP3CC, PPP3R1, PPP4C, PPP4R1,
PPP4R2, PPP4R3A, PPP4R3B, PPP4R4, PPP5C, PPP5D1P, PPP6C, PPP6R1, PPP6R2, PPP6R3, PPRC1, PPT1, PPT2, PPTC7, PPWD1, PQBP1, PRADC1, PRAF2, PRAG1, PRAME, PRAP1, PRC1, PRCC, PRCP, PRDM1,
PRDM10, PRDM11, PRDM15, PRDM2, PRDM4, PRDM5, PRDM6, PRDM9, PRDX1, PRDX2, PRDX3, PRDX4, PRDX5, PRDX6, PREB, PRELID1, PRELID2, PRELID3A, PRELID3B, PREP, PREPL, PREX1, PRH1, PRICKLE1, PRICKLE3,
PRICKLE4, PRIM1, PRIM2, PRIMA1, PRIMPOL, PRKAA1, PRKAA2, PRKAB1, PRKAB2, PRKACA, PRKACB, PRKAG1, PRKAG2, PRKAR1A, PRKAR1B, PRKAR2A, PRKAR2B, PRKCA, PRKCB, PRKCD, PRKCE, PRKCG, PRKCH, PRKCI, PRKCQ,
PRKCSH, PRKCZ, PRKD2, PRKD3, PRKDC, PRKG2, PRKN, PRKRA, PRKRIP1, PRKX, PRLR, PRM3, PRMT1, PRMT2, PRMT2IP, PRMT3, PRMT5, PRMT6, PRMT7, PRMT9, PRNP, PROCA1, PROCR, PROKR1, PROM1,
PROM2, PRORP, PROS1, PROSER1, PROSER2, PROSER3, PRP4K, PRPF18, PRPF19, PRPF3, PRPF31, PRPF38A, PRPF38B, PRPF39, PRPF4, PRPF40A, PRPF40B, PRPF6, PRPF8, PRPS1, PRPS2, PRPSAP1, PRPSAP2, PRR11, PRR12,
PRR13, PRR14, PRR14L, PRR15, PRR16, PRR25, PRR3, PRR34, PRR36, PRR4, PRR5, PRR5-ARHGAP8, PRR5L, PRR7, PRRC1, PRRC2A, PRRC2B, PRRC2C, PRRG1, PRRG2, PRRG4, PRRT1, PRRT2, PRRT3, PRRT4,
PRRX2, PRSS16, PRSS22, PRSS23, PRSS27, PRSS3, PRSS37, PRSS51, PRSS56, PRSS8, PRTFDC1, PRTG, PRUNE1, PRUNE2, PRXL2A, PRXL2B, PRXL2C, PSAP, PSAT1, PSCA, PSD, PSD3, PSD4, PSEN1, PSEN2,
PSENEN, PSIP1, PSKH1, PSMA1, PSMA2, PSMA3, PSMA4, PSMA5, PSMA6, PSMA7, PSMB1, PSMB10, PSMB2, PSMB3, PSMB4, PSMB5, PSMB6, PSMB7, PSMB8, PSMB9, PSMC1, PSMC2, PSMC3, PSMC3IP, PSMC4,
PSMC5, PSMC6, PSMD1, PSMD10, PSMD11, PSMD12, PSMD13, PSMD14, PSMD2, PSMD3, PSMD4, PSMD5, PSMD6, PSMD7, PSMD8, PSMD9, PSME1, PSME2, PSME3, PSME3IP1, PSME4, PSMF1, PSMG1, PSMG2, PSMG3,
PSMG4, PSORS1C1, PSPC1, PSPH, PSPN, PSRC1, PSTK, PSTPIP1, PSTPIP2, PTAR1, PTBP1, PTBP2, PTBP3, PTCD1, PTCD2, PTCD3, PTCH1, PTCH2, PTCHD4, PTDSS1, PTDSS2, PTEN, PTER, PTGDS, PTGER1,
PTGER2, PTGER4, PTGES, PTGES2, PTGES3, PTGES3L, PTGFRN, PTGR1, PTGR2, PTGR3, PTGS1, PTGS2, PTH1R, PTH2R, PTHLH, PTK2, PTK2B, PTK6, PTK7, PTMA, PTMS, PTOV1, PTP4A1, PTP4A2, PTP4A3,
PTPA, PTPDC1, PTPMT1, PTPN1, PTPN11, PTPN12, PTPN13, PTPN14, PTPN18, PTPN2, PTPN21, PTPN22, PTPN23, PTPN3, PTPN4, PTPN6, PTPN9, PTPRA, PTPRC, PTPRCAP, PTPRE, PTPRF, PTPRG, PTPRH, PTPRJ,
PTPRK, PTPRM, PTPRN, PTPRN2, PTPRS, PTPRU, PTRH1, PTRH2, PTRHD1, PTS, PTTG1, PTTG1IP, PUDP, PUF60, PUM1, PUM2, PUM3, PURA, PURB, PURG, PUS1, PUS10, PUS3, PUS7, PUS7L,
PUSL1, PVR, PWP1, PWP2, PWWP2A, PWWP2B, PWWP3A, PWWP3B, PXDC1, PXDN, PXK, PXMP2, PXMP4, PXN, PXT1, PXYLP1, PYCARD, PYCR1, PYCR2, PYCR3, PYGB, PYGL, PYGM, PYGO1, PYGO2,
PYM1, PYROXD1, PYROXD2, PYURF, PYY, QARS1, QDPR, QKI, QNG1, QPCTL, QPRT, QRFPR, QRICH1, QRSL1, QSER1, QSOX1, QSOX2, QTGAL, QTMAN, QTRT1, QTRT2, R3HCC1, R3HCC1L, R3HDM1, R3HDM2,
R3HDM4, RAB10, RAB11A, RAB11B, RAB11FIP1, RAB11FIP2, RAB11FIP3, RAB11FIP4, RAB11FIP5, RAB12, RAB13, RAB14, RAB15, RAB17, RAB18, RAB19, RAB1A, RAB1B, RAB20, RAB21, RAB22A, RAB23, RAB24, RAB25, RAB26,
RAB27A, RAB27B, RAB28, RAB29, RAB2A, RAB2B, RAB30, RAB31, RAB32, RAB33A, RAB33B, RAB34, RAB35, RAB36, RAB37, RAB38, RAB39A, RAB3A, RAB3B, RAB3D, RAB3GAP1, RAB3GAP2, RAB3IL1, RAB3IP, RAB40A,
RAB40B, RAB40C, RAB41, RAB42, RAB43, RAB4A, RAB4B, RAB5A, RAB5B, RAB5C, RAB5IF, RAB6A, RAB6B, RAB7A, RAB8A, RAB8B, RAB9A, RABAC1, RABEP1, RABEP2, RABEPK, RABGAP1, RABGAP1L, RABGEF1, RABGGTA,
RABGGTB, RABIF, RABL2A, RABL2B, RABL3, RABL6, RAC1, RAC2, RAC3, RACGAP1, RACK1, RAD1, RAD17, RAD18, RAD21, RAD21L1, RAD23A, RAD23B, RAD50, RAD51, RAD51AP1, RAD51AP2, RAD51B, RAD51C, RAD51D,
RAD52, RAD54B, RAD54L, RAD9A, RAD9B, RADIL, RADX, RAE1, RAET1E, RAET1G, RAET1L, RAF1, RAG1, RAG2, RAI1, RAI14, RALA, RALB, RALBP1, RALGAPA1, RALGAPA2, RALGAPB, RALGDS, RALGPS1, RALGPS2,
RALY, RAMAC, RAMP1, RAN, RANBP1, RANBP10, RANBP17, RANBP2, RANBP3, RANBP6, RANBP9, RANGAP1, RANGRF, RAP1A, RAP1B, RAP1GAP, RAP1GAP2, RAP1GDS1, RAP2A, RAP2B, RAP2C, RAPGEF1, RAPGEF2, RAPGEF3, RAPGEF5,
RAPGEF6, RAPGEFL1, RAPH1, RARA, RARB, RARG, RARS1, RARS2, RASA1, RASA2, RASA3, RASA4, RASAL1, RASAL2, RASD1, RASD2, RASEF, RASGEF1A, RASGEF1B, RASGEF1C, RASGRP1, RASGRP2, RASGRP3, RASGRP4, RASIP1,
RASL10B, RASL11A, RASL11B, RASSF1, RASSF2, RASSF3, RASSF4, RASSF5, RASSF6, RASSF7, RASSF8, RAVER1, RAVER2, RB1, RB1CC1, RBAK, RBAK-RBAKDN, RBBP4, RBBP5, RBBP6, RBBP7, RBBP8, RBBP8NL, RBBP9, RBCK1,
RBFA, RBFOX2, RBIS, RBKS, RBL1, RBL2, RBM10, RBM11, RBM12, RBM12B, RBM14, RBM15, RBM15B, RBM17, RBM18, RBM19, RBM20, RBM22, RBM23, RBM24, RBM25, RBM26, RBM27, RBM28, RBM3,
RBM33, RBM34, RBM38, RBM39, RBM4, RBM41, RBM42, RBM43, RBM45, RBM47, RBM48, RBM4B, RBM5, RBM6, RBM7, RBM8A, RBMS1, RBMS2, RBMS3, RBMX, RBMX2, RBMXL1, RBP1, RBP5, RBP7,
RBPJ, RBPJL, RBPMS, RBPMS2, RBSN, RBX1, RC3H1, RC3H2, RCAN1, RCAN3, RCBTB1, RCBTB2, RCC1, RCC1L, RCC2, RCCD1, RCE1, RCHY1, RCL1, RCN1, RCN2, RCN3, RCOR1, RCOR2, RCOR3,
RCSD1, RDH10, RDH11, RDH13, RDH14, RDH5, RDM1, RDX, REC8, RECK, RECQL, RECQL4, RECQL5, REDIC1, REEP1, REEP2, REEP3, REEP4, REEP5, REEP6, REL, RELA, RELB, RELCH, RELL1,
RELL2, RELT, RENBP, REP15, REPIN1, REPS1, REPS2, RER1, RERE, RERG, RERGL, RESF1, REST, RET, RETREG1, RETREG2, RETREG3, RETSAT, REV1, REV3L, REX1BD, REXO1, REXO2, REXO4, REXO5,
RFC1, RFC2, RFC4, RFC5, RFESD, RFFL, RFK, RFLNA, RFNG, RFPL3S, RFPL4A, RFPL4B, RFT1, RFTN1, RFWD3, RFX1, RFX2, RFX3, RFX5, RFX7, RFX8, RFXANK, RFXAP, RGCC, RGL1,
RGL2, RGL3, RGL4, RGMA, RGMB, RGP1, RGPD8, RGS1, RGS10, RGS12, RGS13, RGS14, RGS16, RGS17, RGS19, RGS2, RGS20, RGS22, RGS3, RGS5, RGS9, RGS9BP, RHAG, RHBDD1, RHBDD2,
RHBDD3, RHBDF1, RHBDF2, RHBDL1, RHBDL2, RHBDL3, RHBG, RHCE, RHEB, RHEBL1, RHNO1, RHOA, RHOB, RHOBTB1, RHOBTB2, RHOBTB3, RHOC, RHOD, RHOF, RHOG, RHOH, RHOQ, RHOT1, RHOT2, RHOV,
RHPN1, RHPN2, RIBC1, RIBC2, RIC1, RIC8A, RIC8B, RICTOR, RIDA, RIF1, RIGI, RILP, RILPL1, RILPL2, RIMKLA, RIMKLB, RIMOC1, RIMS1, RIMS3, RIN1, RIN3, RING1, RINL, RINT1, RIOK1,
RIOK2, RIOK3, RIOX1, RIOX2, RIPK1, RIPK2, RIPK4, RIPOR1, RIPOR2, RIPOR3, RIT1, RITA1, RLF, RLIG1, RLIM, RMC1, RMDN1, RMDN2, RMDN3, RMI1, RMI2, RMND1, RMND5A, RMND5B, RMP64,
RNASE4, RNASE6, RNASEH1, RNASEH2A, RNASEH2B, RNASEH2C, RNASEK, RNASEK-C17orf49, RNASEL, RNASET2, RND1, RND2, RND3, RNF10, RNF103, RNF11, RNF111, RNF113A, RNF114, RNF115, RNF121, RNF122, RNF123, RNF125, RNF126,
RNF128, RNF13, RNF130, RNF135, RNF138, RNF139, RNF14, RNF141, RNF144A, RNF144B, RNF145, RNF146, RNF149, RNF150, RNF151, RNF152, RNF157, RNF166, RNF167, RNF168, RNF169, RNF170, RNF180, RNF181, RNF182,
RNF185, RNF187, RNF19A, RNF19B, RNF2, RNF20, RNF207, RNF212, RNF213, RNF214, RNF215, RNF216, RNF217, RNF220, RNF223, RNF224, RNF225, RNF227, RNF24, RNF25, RNF26, RNF31, RNF32, RNF34, RNF38,
RNF4, RNF40, RNF41, RNF43, RNF44, RNF5, RNF6, RNF7, RNF8, RNFT1, RNFT2, RNGTT, RNH1, RNMT, RNPC3, RNPEP, RNPEPL1, RNPS1, RO60, ROBO1, ROBO3, ROCK1, ROCK2, ROGDI, ROM1,
ROMO1, ROPN1L, ROR1, ROR2, RORA, RORB, RORC, RP1, RP2, RP9, RPA1, RPA2, RPA3, RPAIN, RPAP1, RPAP2, RPAP3, RPE, RPF1, RPF2, RPGR, RPGRIP1L, RPH3A, RPH3AL, RPIA,
RPL10, RPL10A, RPL10L, RPL11, RPL12, RPL13, RPL13A, RPL14, RPL15, RPL17, RPL17-C18orf32, RPL18, RPL18A, RPL19, RPL21, RPL22, RPL22L1, RPL23, RPL23A, RPL24, RPL26, RPL26L1, RPL27, RPL27A, RPL28,
RPL29, RPL3, RPL30, RPL31, RPL32, RPL34, RPL35, RPL35A, RPL36, RPL36A, RPL36A-HNRNPH2, RPL36AL, RPL37, RPL37A, RPL38, RPL39, RPL39L, RPL3L, RPL4, RPL41, RPL5, RPL6, RPL7, RPL7A, RPL7L1,
RPL8, RPL9, RPLP0, RPLP1, RPLP2, RPN1, RPN2, RPP14, RPP21, RPP25L, RPP30, RPP38, RPP40, RPRD1A, RPRD1B, RPRD2, RPRM, RPRML, RPS10, RPS10-NUDT3, RPS11, RPS12, RPS13, RPS14, RPS15,
RPS15A, RPS16, RPS17, RPS18, RPS19, RPS19BP1, RPS2, RPS20, RPS21, RPS23, RPS24, RPS25, RPS26, RPS27, RPS27A, RPS27L, RPS28, RPS29, RPS3, RPS3A, RPS4X, RPS4Y1, RPS5, RPS6, RPS6KA1,
RPS6KA2, RPS6KA3, RPS6KA4, RPS6KA5, RPS6KB1, RPS6KB2, RPS6KC1, RPS6KL1, RPS7, RPS8, RPS9, RPSA, RPTOR, RPUSD1, RPUSD2, RPUSD3, RPUSD4, RRAD, RRAGA, RRAGB, RRAGC, RRAGD, RRAS, RRAS2, RRBP1,
RREB1, RRM1, RRM2, RRM2B, RRN3, RRP1, RRP12, RRP15, RRP1B, RRP36, RRP7A, RRP8, RRP9, RRS1, RSAD1, RSAD2, RSBN1, RSBN1L, RSF1, RSKR, RSL1D1, RSL24D1, RSPH1, RSPH14, RSPH3,
RSPH4A, RSPO4, RSPRY1, RSRC1, RSRC2, RSRP1, RSU1, RTBDN, RTCA, RTCB, RTEL1, RTEL1-TNFRSF6B, RTF1, RTF2, RTKN, RTKN2, RTL10, RTL5, RTL6, RTL8A, RTL8B, RTL8C, RTN1, RTN2, RTN3,
RTN4, RTN4IP1, RTN4R, RTN4RL1, RTN4RL2, RTRAF, RTTN, RUBCN, RUBCNL, RUFY1, RUFY2, RUFY3, RUFY4, RUMY1, RUMY2, RUMY4, RUNDC1, RUNDC3A, RUNDC3B, RUNX1, RUNX2, RUNX3, RUSC1, RUSC2, RUSF1,
RUVBL1, RUVBL2, RWDD1, RWDD2A, RWDD2B, RWDD3, RWDD4, RXFP4, RXRA, RXRB, RXYLT1, RYBP, RYK, RYR1, S100A1, S100A10, S100A11, S100A13, S100A14, S100A16, S100A2, S100A4, S100A5, S100A6, S100P,
S100PBP, S100Z, S1PR1, S1PR2, S1PR3, S1PR5, SAAL1, SAC3D1, SACK1A, SACK1B, SACK1D, SACK1E, SACK1F, SACK1G, SACK1H, SACM1L, SAE1, SAFB, SAFB2, SAG, SAGE1, SALL1, SALL2, SALL4, SAMD10,
SAMD11, SAMD12, SAMD13, SAMD14, SAMD15, SAMD4A, SAMD4B, SAMD5, SAMD8, SAMD9, SAMD9L, SAMHD1, SAMM50, SAMSN1, SAMTOR, SANBR, SAP130, SAP18, SAP25, SAP30, SAP30BP, SAP30L, SAPCD1, SAPCD2, SAR1A,
SAR1B, SARAF, SARDH, SARM1, SARNP, SARS1, SARS2, SART1, SART3, SASH1, SASH3, SASS6, SAT1, SAT2, SATB1, SATB2, SAV1, SAXO1, SAXO2, SAXO5, SAXO6, SAYSD1, SBDS, SBF1, SBF2,
SBK1, SBNO1, SBNO2, SC5D, SCAF1, SCAF11, SCAF4, SCAF8, SCAI, SCAMP1, SCAMP2, SCAMP3, SCAMP4, SCAMP5, SCAND1, SCAND3, SCAP, SCAPER, SCARA3, SCARB1, SCARB2, SCARF2, SCCPDH, SCD, SCD5,
SCFD1, SCFD2, SCG3, SCG5, SCGB1D1, SCIN, SCLT1, SCLY, SCMH1, SCML1, SCML2, SCML4, SCN1A, SCN1B, SCN3A, SCN3B, SCN4A, SCN4B, SCN5A, SCN8A, SCN9A, SCNM1, SCNN1A, SCNN1B, SCNN1G,
SCO1, SCO2, SCOC, SCP2, SCPEP1, SCRIB, SCRN1, SCRN2, SCRN3, SCUBE1, SCX, SCYL1, SCYL2, SCYL3, SDAD1, SDC1, SDC2, SDC3, SDC4, SDCBP, SDCBP2, SDCCAG8, SDE2, SDF2, SDF2L1,
SDF4, SDHA, SDHAF1, SDHAF2, SDHAF3, SDHAF4, SDHB, SDHC, SDHD, SDR16C5, SDR39U1, SDR42E1, SDSL, SEC11A, SEC11C, SEC13, SEC14L1, SEC14L2, SEC14L4, SEC14L5, SEC16A, SEC22A, SEC22B, SEC22C, SEC23A,
SEC23B, SEC23IP, SEC24A, SEC24B, SEC24C, SEC24D, SEC31A, SEC61A1, SEC61A2, SEC61B, SEC61G, SEC62, SEC63, SECISBP2, SECISBP2L, SECTM1, SEH1L, SEL1L, SEL1L2, SEL1L3, SELENBP1, SELENOF, SELENOH, SELENOI, SELENOK,
SELENOM, SELENON, SELENOO, SELENOP, SELENOS, SELENOT, SELENOW, SELPLG, SEM1, SEMA3A, SEMA3B, SEMA3C, SEMA3D, SEMA3F, SEMA3G, SEMA4A, SEMA4B, SEMA4C, SEMA4D, SEMA4F, SEMA4G, SEMA6A, SEMA6C, SEMA7A, SENP1,
SENP2, SENP3, SENP3-EIF4A1, SENP5, SENP6, SENP7, SENP8, SEPHS1, SEPSECS, SEPTIN1, SEPTIN10, SEPTIN11, SEPTIN2, SEPTIN3, SEPTIN4, SEPTIN5, SEPTIN7, SEPTIN8, SEPTIN9, SERAC1, SERBP1, SERF2, SERGEF, SERHL2, SERINC1,
SERINC2, SERINC3, SERINC4, SERINC5, SERP1, SERPINA5, SERPINB1, SERPINB5, SERPINB6, SERPINB8, SERPINB9, SERPINE1, SERPINE2, SERPINF1, SERPINH1, SERPINI1, SERTAD1, SERTAD2, SERTAD3, SERTAD4, SESN1, SESN2, SESN3, SESTD1, SET,
SETBP1, SETD1A, SETD1B, SETD2, SETD3, SETD4, SETD5, SETD6, SETD7, SETD9, SETDB1, SETDB2, SETMAR, SETX, SEZ6L, SEZ6L2, SF1, SF3A1, SF3A2, SF3A3, SF3B1, SF3B2, SF3B3, SF3B4, SF3B5,
SF3B6, SFI1, SFMBT1, SFN, SFPQ, SFR1, SFRP4, SFSWAP, SFT2D1, SFT2D2, SFT2D3, SFTA2, SFTPC, SFXN1, SFXN2, SFXN3, SFXN4, SFXN5, SGCB, SGCE, SGF29, SGK1, SGK3, SGMS1, SGMS2,
SGO1, SGO2, SGPL1, SGPP1, SGSH, SGSM1, SGSM2, SGSM3, SGTA, SGTB, SH2B1, SH2B2, SH2B3, SH2D2A, SH2D3A, SH2D3C, SH2D4A, SH2D5, SH2D6, SH2D7, SH3BGR, SH3BGRL, SH3BGRL2, SH3BGRL3, SH3BP1,
SH3BP2, SH3BP4, SH3BP5, SH3BP5L, SH3D19, SH3GL1, SH3GL2, SH3GL3, SH3GLB1, SH3GLB2, SH3KBP1, SH3PXD2B, SH3RF1, SH3RF2, SH3TC1, SH3TC2, SH3YL1, SHANK2, SHARPIN, SHB, SHBG, SHC1, SHC2, SHC4, SHCBP1,
SHD, SHF, SHFL, SHISA2, SHISA4, SHISA5, SHISA8, SHKBP1, SHLD1, SHLD2, SHLD3, SHMT1, SHMT2, SHOC1, SHOC2, SHOX2, SHPK, SHPRH, SHQ1, SHROOM1, SHROOM2, SHROOM3, SHTN1, SIAE, SIAH1,
SIAH2, SIDT1, SIDT2, SIGIRR, SIGLEC10, SIGMAR1, SIK1B, SIK2, SIK3, SIKE1, SIL1, SIM2, SIMC1, SIN3A, SIN3B, SINHCAF, SIPA1, SIPA1L1, SIPA1L3, SIRAL1, SIRAL2, SIRPA, SIRT1, SIRT2, SIRT3,
SIRT4, SIRT5, SIRT6, SIRT7, SIVA1, SIX1, SIX2, SIX4, SIX5, SIX6, SKA1, SKA2, SKA3, SKAP1, SKAP2, SKI, SKIC2, SKIC3, SKIC8, SKIDA1, SKIL, SKP1, SKP2, SLA, SLA2,
SLAIN1, SLAIN2, SLAMF6, SLAMF7, SLBP, SLC10A3, SLC10A4, SLC10A5, SLC10A7, SLC11A2, SLC12A2, SLC12A3, SLC12A4, SLC12A5, SLC12A6, SLC12A7, SLC12A8, SLC12A9, SLC13A3, SLC15A3, SLC15A4, SLC16A1, SLC16A10, SLC16A13, SLC16A14
